GO term: positive regulation of testosterone secretion
Species: Bos taurus
Database: Gene Ontology annotations
Description: Any process that activates or increases the frequency, rate or extent of testosterone secretion.
Identifier: GO:2000845
Parent terms: is a positive regulation of lipid transport; is a positive regulation of hormone secretion; is a regulation of testosterone secretion
Regulates: positively regulates testosterone secretion
Aspect: biological process
Evidence codes: ISS sequence or structural similarity

Genes annotated directly (1):
- NMB (neuromedin B): involved in, ISS
